GAD Gene-Disease Associations
Organism: Homo sapiens
Source: Harmonizome
Gene-disease associations curated from genetic association studies

LTA (alcoholism; atrophy; brain diseases; disease cluster belonging to disease group chemdependency (Genetic Association Database))
SERPINE1 (brain ischemia; cerebral arterial diseases; intracranial embolism; stroke; disease cluster belonging to disease group cardiovascular (Genetic Association Database))
TNF (angina pectoris; angina, unstable; coronary artery disease; myocardial infarction; unstable angina; disease cluster belonging to disease group cardiovascular (Genetic Association Database))
AS3MT, GSTM1, GSTO1, GSTO2, GSTP1, GSTT1 (arsenic metabolism; disease cluster belonging to disease group pharmacogenomic (Genetic Association Database))
APOE, COL1A1 (bone diseases, metabolic; osteoporosis; disease cluster belonging to disease group unknown (Genetic Association Database))
AKT1 (verbal learning, verbal memory, and regional cortical gray matter density; disease cluster belonging to disease group neurological (Genetic Association Database))
CRYGC (zonular pulverulent cataract; disease cluster belonging to disease group vision (Genetic Association Database))
SOD2 (cirrhosis, alcoholic; liver cancer; disease cluster belonging to disease group cancer (Genetic Association Database))
ACE, AGT (marfan syndrome; mitral valve prolapse; disease cluster belonging to disease group cardiovascular (Genetic Association Database))
IL10 (alcoholic liver diseases; alcoholism; liver diseases; liver diseases, alcoholic; disease cluster belonging to disease group unknown (Genetic Association Database))
HLA-DQB1, HLA-DRB1 (lupus erythematosus; antiphospholipid syndrome; disease cluster belonging to disease group immune (Genetic Association Database))
BRAF (adenocarcinoma, papillary; thryoid nodules; thyroid neoplasm; thyroid neoplasms; thyroid nodule; disease cluster belonging to disease group cancer (Genetic Association Database))
IL10, LTA, SFTPB, SLC11A1, TNF (lung diseases, interstitial; scleroderma, systemic; disease cluster belonging to disease group unknown (Genetic Association Database))
CDKAL1 (crohn disease; diabetes mellitus, type 2; psoriasis; disease cluster belonging to disease group immune (Genetic Association Database))
IL6 (cardiovascular diseases; diabetes mellitus type ii; diabetes mellitus, type 2; inflammation; obesity; disease cluster belonging to disease group cardiovascular (Genetic Association Database))
CAT, MPO, TNF (respiratory tract diseases)
ALDH3A1, BCHE, FMO1, FMO3, GSTT1, PON1 (childhood brain tumors ; residential insecticide exposure; disease cluster belonging to disease group cancer (Genetic Association Database))
WT1 (diffuse mesangial sclerosis; Diffuse sclerosis of the mesangium, as manifestated by diffuse mesangial matrix expansion. (Human Phenotype Ontology, HP_0001967))
DBH (dopamine beta-hydroxylase activity; disease cluster belonging to disease group unknown (Genetic Association Database))
ADRB1 (cardiomyopathy, dilated; dcm - dilated cardiomyopathy; tachycardia, ventricular; disease cluster belonging to disease group cardiovascular (Genetic Association Database))
KRAS (pancreatic neoplasms; pancreatitis, chronic; disease cluster belonging to disease group cancer (Genetic Association Database))
HOXA1 (cerebellar volume; disease cluster belonging to disease group neurological (Genetic Association Database))
MBL2 (early polyarthritis; disease cluster belonging to disease group immune (Genetic Association Database))
PPARG (diabetes mellitus type ii; diabetes mellitus, type 2; hypertrophy; insulin resistance; obesity; disease cluster belonging to disease group metabolic (Genetic Association Database))
CRP (bacteremia; leucocytosis; leukocytosis; staphylococcal infections; disease cluster belonging to disease group infection (Genetic Association Database))
APOA1 (cardiac and cutaneous amyloidosis; disease cluster belonging to disease group cardiovascular (Genetic Association Database))
APOE (memory disorders; sleep apnea syndromes; disease cluster belonging to disease group neurological (Genetic Association Database))
ESR1 (carcinoma, endometrioid; endometrial neoplasms;; disease cluster belonging to disease group cancer (Genetic Association Database))
ADIPOQ (glucose tolerance; metabolic syndrome; adiponectin; disease cluster belonging to disease group metabolic (Genetic Association Database))
DRD4, SLC6A4, TPH1 (schizophrenia; bipolar disorder; psychoses; disease cluster belonging to disease group psych (Genetic Association Database))
